Organism: Homo sapiens
Source: miEAA, miRTarBase mature

microRNAs (1):
hsa-let-7a-5p

microRNA set: PCIF1
